Organism: Homo sapiens
Source: Enrichr library Azimuth 2023
Set type: marker genes of a cell type
Resource: https://azimuth.hubmapconsortium.org/

Genes (9):
ALKAL2, ANKRD34B, GABRG1, GPR149, MYBPC1, PALMD, PVALB, SHISA8, TRPC6

Gene list: Motor Cortex-cross-species cluster-Pvalb+ GABAergic Neuron 2
